# PD091229

Organism: Homo sapiens
Source: Probes & Drugs

Targets (4):
- OPRM1 (opioid receptor mu 1): cellular pActivity 7.46
- OPRD1 (opioid receptor delta 1): cellular pActivity 5.89
- OPRK1 (opioid receptor kappa 1): cellular pActivity 7.32
- OPRL1 (opioid related nociceptin receptor 1): cellular pActivity 8.68
